Compound: clioquinol
Species: Homo sapiens
Database: DSigDB
Evidence: text mining of abstracts

Genes named with it (1):
- SLC25A20 (solute carrier family 25 member 20): PMID 22163318, 22306774, 20686690, 22560194, 22265875
